Gene set: centromere complex assembly (GO:0034508)
Species: Caenorhabditis elegans
Database: WormEnrichr library GO Biological Process AutoRIF
Set type: genes linked to the term through PubMed papers that mention both

Genes (15):
air-2 cccp-1 czw-1 dnc-1 dnc-2 hcp-3 him-10 klp-18 klp-7 knl-1 mdf-1 mel-28 npp-15 san-1 zen-4
